Organism: Xenopus tropicalis
Source: Alliance of Genome Resources disease annotations
Evidence codes: IEA electronic annotation

Associated genes (1):
- col2a1: implicated via orthology, IEA based on COL2A1 (Hsa), Col2a1 (Mmu)

Disease: achondrogenesis type II
An achondrogenesis that has material basis in mutations in the COL2A1 gene which results in underdeveloped lungs, hydrops fetalis, a prominent forehead and abnormal ossification of the located in vertebral column or located in pelvis.
Identifier: DOID:0080056
Synonyms: ACG2; achondrogenesis, Langer-Saldino type; achondrogenesis type 2; achondrogenesis type 2 or hypochondrogenesis; chondrogenesis imperfecta; Langer-Saldino achondrogenesis
Parent terms: is a autosomal dominant disease; is a achondrogenesis; is a achondroplasia
